# lymph vessel endothelium

Organism: Danio rerio
Source: FishEnrichr library Phenotype GeneRIF
Set type: genes linked to the term through PubMed papers that mention both

Genes (12):
flt4 mir126a svep1 unc5b prox3 nr2f2 ccbe1 bmp2b cxcl12a vegfc apln mafba
